Organism: Homo sapiens
Source: Harmonizome dataset COMPARTMENTS Text-mining Protein Localization Evidence Scores
Set type: cellular component
Association: protein-cellular component associations from automated text-mining of biomedical literature
Measurement: association by text-mining

Genes (95):
QARS, NARS1, QRSL1, DARS2, UGT2B15, UGT2B17, EARS2, UGT2B10, PCP2, KLK3, UGT2B11, SLC35A2, GATB, AP1G1, SULT2A1, ASNS, GATC, HSD17B1P1, ADM, UGT2B7, TES, KCP, SPATA7, DHRS9, UGT2B4,
UGT1A3, SNHG29, CRISP3, UGT1A7, B3GAT2, UGT1A10, UGT1A4, UGT1A5, UGT1A8, UGT1A9, UGT1A1, SLC16A6, HSD17B3, CYP17A1, HSD3B1, DPT, SHBG, HSD17B6, YME1L1, PDCL2, BMP2K, SHC4, AR, AARS1, JPT1,
CORT, GLYAT, EPRS1, DARS1, AKR1C2, TPBG, FEV, MCL1, NAPSA, GSR, FOLH1, PBK, NELFCD, AKR1C1, BCR, NKX2-2, ACOT7, NOL3, SERPINB3, GNRH1, KLK4, ATM, MNT, AQP1, MSMB,
GLS, PCDH11Y, CAMKK2, ARG1, PPP1R12A, GLS2, CD1B, TMPRSS2, BTC, KLKB1, POLDIP3, PNOC, PLOD1, RGS2, REST, EPHB2, FRY, TGFB1, MPIG6B, CYP2D7

Set: glutamyl-trna(gln) amidotransferase complex
A protein complex that possesses glutamyl-tRNA(Gln) amidotransferase activity, and therefore creates Gln-tRNA by amidating Glu-tRNA; usually composed of 3 subunits: A, B, and C. Note that the C subunit may not be required in all organisms. (Gene Ontology, GO_0030956)
